Organism: Xenopus tropicalis
Source: Gene Ontology annotations
Aspect: biological process
Evidence codes: IBA biological aspect of ancestor; IEA electronic annotation

Genes annotated directly (1):
- miip (migration and invasion inhibitory protein): acts upstream of or within, IEA

Genes annotated directly: involved in, IBA (5):
aven gpr132 pkmyt1 stk35l wee1

Further genes annotated to more specific terms (24):
cdc6 zfyve19 cdk1 uimc1 brca1 orc1 donson znf830 nabp2 chfr nbn ticrr brcc3 hus1 dtl aurkb babam1 rad17 topbp1 clspn babam2 mre11 plk1 abraxas1

GO term: negative regulation of G2/M transition of mitotic cell cycle
Any signaling pathway that decreases or inhibits the activity of a cell cycle cyclin-dependent protein kinase to modulate the switch from G2 phase to M phase of the mitotic cell cycle.
Identifier: GO:0010972
Synonyms: negative regulation of mitotic entry
Parent terms: is a regulation of G2/M transition of mitotic cell cycle; is a negative regulation of mitotic cell cycle phase transition; is a negative regulation of cell cycle G2/M phase transition
Regulates: negatively regulates G2/M transition of mitotic cell cycle
Child terms with annotated genes: mitotic G2/M transition checkpoint (22); mitotic cytokinesis checkpoint signaling (2)
